DLC1
Homo sapiens, miEAA, NPInter mature

microRNAs (100):
hsa-miR-194-3p, hsa-miR-145-3p, hsa-miR-3153, hsa-miR-944, hsa-miR-1299, hsa-miR-570-3p, hsa-miR-146a-3p, hsa-miR-3130-3p, hsa-miR-624-3p, hsa-miR-323b-3p, hsa-miR-200b-3p, hsa-miR-3122, hsa-miR-3123, hsa-miR-374b-3p, hsa-miR-548p, hsa-miR-548k, hsa-miR-330-3p, hsa-miR-3189-3p, hsa-miR-2116-3p, hsa-miR-590-3p, hsa-miR-30c-2-3p, hsa-miR-367-3p, hsa-miR-545-3p, hsa-miR-199b-3p, hsa-miR-4298,
hsa-miR-466, hsa-miR-516a-3p, hsa-miR-4327, hsa-miR-613, hsa-miR-1248, hsa-miR-942-5p, hsa-miR-19a-3p, hsa-miR-499a-3p, hsa-miR-199a-3p, hsa-miR-663a, hsa-miR-4262, hsa-miR-181b-5p, hsa-miR-1226-3p, hsa-miR-24-2-5p, hsa-miR-19b-1-5p, hsa-miR-34b-3p, hsa-miR-9-3p, hsa-miR-504-5p, hsa-miR-4302, hsa-miR-16-2-3p, hsa-miR-1302, hsa-miR-5195-3p, hsa-miR-1908-5p, hsa-miR-876-3p, hsa-miR-603,
hsa-miR-195-3p, hsa-miR-579-3p, hsa-miR-599, hsa-miR-128-3p, hsa-miR-361-3p, hsa-miR-130a-3p, hsa-miR-302b-3p, hsa-miR-96-3p, hsa-miR-495-3p, hsa-miR-34c-3p, hsa-miR-432-3p, hsa-miR-1263, hsa-miR-23a-3p, hsa-miR-6835-3p, hsa-miR-4306, hsa-miR-181c-3p, hsa-miR-3162-5p, hsa-miR-323a-3p, hsa-miR-4291, hsa-miR-3138, hsa-miR-22-3p, hsa-miR-200a-3p, hsa-miR-429, hsa-miR-181d-5p, hsa-miR-181a-3p,
hsa-miR-3167, hsa-miR-200c-3p, hsa-miR-539-5p, hsa-miR-589-3p, hsa-miR-671-3p, hsa-miR-3157-5p, hsa-miR-4325, hsa-miR-369-3p, hsa-miR-185-3p, hsa-miR-4311, hsa-miR-302d-3p, hsa-miR-452-3p, hsa-miR-517-5p, hsa-miR-655-3p, hsa-miR-575, hsa-miR-374a-3p, hsa-miR-412-3p, hsa-miR-146b-3p, hsa-miR-516b-3p, hsa-miR-2053, hsa-miR-625-3p, hsa-miR-483-3p, hsa-miR-877-3p, hsa-miR-1911-3p, hsa-miR-23b-3p
